# DGCR8

Organism: Homo sapiens
Source: Enrichr library BioPlex 2017
Set type: proteins that physically interact with the named protein or belong to its complex
Resource: http://bioplex.hms.harvard.edu/

Genes (90):
BEND7, BRIX1, CCDC137, CENPC, CENPH, CENPI, CENPN, CENPO, CENPQ, CENPU, CTCF, DDX10, DDX18, DDX24, DDX27, DDX31, DDX54, DDX56, DHX30, DKC1, DNTTIP2, DROSHA, FCF1, FTSJ3, GLYR1,
GNL2, GTPBP4, H2AC21, HERC5, ITGB3BP, KNOP1, LARP1, LARP1B, MAK16, MECP2, MOV10, MPHOSPH10, NIFK, NMNAT1, NOC3L, NOL10, NOP2, NSA2, NSD2, NVL, PABPC4L, PAK1IP1, PINX1, POP1, PRKRA,
PUM3, RALY, RBM28, REPIN1, REXO4, RPF2, RPL10A, RPL17, RPL26L1, RPL7A, RPLP2, RPS13, RPS8, RRP8, SHQ1, SPTY2D1, SRPK1, STAU2, SURF6, TENT4B, TTF1, UPF1, UTP23, WDR12, ZBTB48,
ZC3HAV1, ZCCHC7, ZFP62, ZNF189, ZNF22, ZNF324B, ZNF483, ZNF646, ZNF668, ZNF689, ZNF7, ZNF70, ZNF771, ZNF777, ZNF800
